# regulation of triglyceride metabolic process

Organism: Homo sapiens
Source: Gene Ontology annotations
Aspect: biological process
Evidence codes: IEA electronic annotation; IGI genetic interaction; IMP mutant phenotype; ISS sequence or structural similarity

Any process that modulates the frequency, rate or extent of the chemical reactions and pathways involving triglyceride, any triester of glycerol.

Genes annotated directly (4):
- MBOAT7 (membrane bound acylglycerophosphatidylinositol O-acyltransferase MBOAT7): involved in, IMP PMID:32253259; ISS; IEA
- GNB3 (G protein subunit beta 3): involved in, IGI with UniProtKB:Q61011 (occurs in male organism) PMID:29206867
- PANK2 (pantothenate kinase 2): acts upstream of, IMP PMID:22221393
- CIDEB (cell death inducing DFFA like effector b): involved in, ISS; IEA

Further genes annotated to more specific terms (37):
- PRKACA (protein kinase cAMP-activated catalytic subunit alpha)
- PLIN1 (perilipin 1)
- PAK4 (p21 (RAC1) activated kinase 4)
- APOA4 (apolipoprotein A4)
- GPLD1 (glycosylphosphatidylinositol specific phospholipase D1)
- APOH (apolipoprotein H)
- DGAT2 (diacylglycerol O-acyltransferase 2)
- CTDNEP1 (CTD nuclear envelope phosphatase 1)
- SIRT1 (sirtuin 1)
- MFSD2A (MFSD2 lysolipid transporter A, lysophospholipid)
- NR1H3 (nuclear receptor subfamily 1 group H member 3)
- SCARB1 (scavenger receptor class B member 1)
- LDLR (low density lipoprotein receptor)
- KAT5 (lysine acetyltransferase 5)
- PNPLA2 (patatin like domain 2, triacylglycerol lipase)
- MIR192 (microRNA 192)
- SLC27A1 (solute carrier family 27 member 1)
- APOC1 (apolipoprotein C1)
- CNEP1R1 (CTD nuclear envelope phosphatase 1 regulatory subunit 1)
- FBXW7 (F-box and WD repeat domain containing 7)
- APOA5 (apolipoprotein A5)
- THRSP (thyroid hormone responsive)
- MIR29B1 (microRNA 29b-1)
- NR1H2 (nuclear receptor subfamily 1 group H member 2)
- ABHD5 (abhydrolase domain containing 5, lysophosphatidic acid acyltransferase)
- CIDEC (cell death inducing DFFA like effector c)
- DAGLB (diacylglycerol lipase beta)
- SREBF1 (sterol regulatory element binding transcription factor 1)
- SORL1 (sortilin related receptor 1)
- MIR548P (microRNA 548p)
- PLIN5 (perilipin 5)
- APOC3 (apolipoprotein C3)
- SIK1 (salt inducible kinase 1)
- C3 (complement C3)
- TMX1 (thioredoxin related transmembrane protein 1)
- MIR30C1 (microRNA 30c-1)
- APOC2 (apolipoprotein C2)

Identifier: GO:0090207
Parent terms: is a regulation of lipid metabolic process
Regulates: regulates triglyceride metabolic process
Child terms with annotated genes: regulation of triglyceride biosynthetic process (22); regulation of triglyceride catabolic process (14); positive regulation of triglyceride metabolic process (22); negative regulation of triglyceride metabolic process (16)
